helicase activity
Homo sapiens, miEAA, miRPathDB GO Molecular function mature

microRNAs (18):
hsa-let-7b-5p hsa-miR-1-3p hsa-miR-1296-5p hsa-miR-145-5p hsa-miR-192-5p hsa-miR-193b-3p hsa-miR-215-5p hsa-miR-2909 hsa-miR-3115 hsa-miR-324-3p hsa-miR-331-3p hsa-miR-34a-5p hsa-miR-548at-5p hsa-miR-615-3p hsa-miR-744-5p hsa-miR-877-3p hsa-miR-99a-5p hsa-miR-99b-5p
